medial amygdala, anteroventral part
Mus musculus (genes given as human orthologs), Harmonizome dataset Allen Brain Atlas Adult Mouse Brain Tissue Gene Expression Profiles

Set type: tissue
Association: gene-tissue associations by differential expression of gene across tissues
Measurement: gene expression by in situ hybridization

High expression (836):
PRSS21, PCDHA4, WDR19, ZWINT, SLC34A2, RAB2A, ROR2, ALDH3B1, CDK5, DEUP1, ZBTB7C, SLC25A43, IL2RG, CCDC42, TFAP2A, ZBTB34, ADGRL3, TRIQK, GNAZ, SCN5A, IFT56, MECP2, PBLD, PLD3, SLC13A5,
MRPL52, CFAP119, KPRP, SLC31A2, BRINP3, NUP160, AP5M1, SLC52A2, LPIN3, TEKT3, PRR15L, LRBA, MBOAT7, MRGPRX2, TRIB2, CPA3, ADCY6, CD163, GLRA3, TMEM128, PIAS4, ADGRE5, PICK1, TNFAIP3, PIGM,
INHA, SPICE1, TMC4, ODAPH, TRIM26, IL25, ZGPAT, DBR1, COPS8, MRPL27, GABRB1, PNCK, CSE1L, HOXB1, ZNF483, CTCF, PDXP, RUNX1T1, VRK2, PEX5, TERF2IP, PNLIP, PIWIL1, NCAM2, SEMA6B,
RBM41, MANSC4, DSG1, ANGPTL7, CCDC122, FAM241B, FGR, DDX24, TERT, AURKB, BCLAF1, EIF4G1, TIFAB, ANKMY2, TMIE, IL17A, FLI1, CUL1, ZNF524, RPL21, SDK1, SLC43A1, CUZD1, PRR12, MALT1,
NRAP, ALOX5, TAF5L, ASIC3, SLC25A38, PDE6A, HP1BP3, OPN1LW, CCDC93, SGCE, NLRP4, PNLIPRP2, SEPTIN6, GFOD2, RSL24D1, DHCR7, CAMK2D, NT5C3B, MAP3K12, EIF4ENIF1, KRT40, TOX3, ADAMTS13, HNF1B, IL17D,
RAD54B, CCIN, ATF6, DRAXIN, HSPA1L, PROC, TADA1, GPRC6A, ARF1, ZSWIM1, NLGN2, STAC2, EGLN2, TBP, DMRTB1, TSLIG3B, TMEM82, ANKRD34A, CFAP57, C10orf90, ALDH18A1, SSBP2, SOAT2, PSME1, CCDC25,
BDH2, GNPAT, HENMT1, RGCC, LRRC25, PNMT, CDRT4, FOXO1, PWWP3B, LRRC18, TRNT1, AP3D1, ACAP3, ZSCAN21, SPINT1, LIME1, DLG5, SPEM1, MST1R, KAT2A, CCDC137, ERBB4, FBXO16, SMC5, LYZL6,
SEZ6L, EXOSC5, MAD2L1BP, N4BP2, HARBI1, ILKAP, AK2, SLPI, UVSSA, KLK5, CHST1, B4GALT2, PLEC, ANKZF1, SEMA3A, COMMD5, CDH16, PGLYRP3, PCDH18, FBXL2, CCDC159, LCK, ATP6V0D2, AMIGO3, XPNPEP2,
MSTN, SLC22A12, HYAL3, TTC38, FAHD1, NPY2R, NPAS4, VPS16, HINFP, POLR2B, KLK12, RNPEPL1, GARIN1B, RIOK3, PCDH11X, HNRNPDL, BCL2L12, MARVELD2, GNGT2, PDS5A, TCEAL9, EFNA2, ZBTB22, RXRG, CDKN2C,
GALNT11, TP53INP1, CNNM3, POFUT4, CLEC7A, IRF5, WTIP, ZNF507, AURKC, TMA16, DHX30, PDSS1, ETS2, RMND1, NMI, CRK, PAH, SLC18A1, GET4, KCTD19, KCNJ16, SPTLC1, CA13, ACOT8, SMPX,
NUP43, HOXA4, PCK1, SYT5, ACER1, CBX5, DHRS4, ALX3, RSPO3, CD209, TOMM6, POMGNT2, MFNG, NME4, SLC22A24, SYN2, ATP2B4, VIL1, WNT5A, SLC26A9, ARPC5L, PABPN1L, CBLC, EIF4EBP3, NCAPH,
TLL2, RNF183, FEM1B, TCERG1, SLX9, MRPS31, ZNF606, RGL1, MMP10, SFSWAP, KIAA0825, TSPAN10, PDE6H, ALCAM, DICER1, LIPI, OMA1, UBL4A, NR2E1, SPINK1, OCLN, CASR, STAMBP, CLSPN, RAB27A,
DARS2, HLTF, ADGRG4, STX1B, EEFSEC, PTPRN, REEP3, IGSF8, VEGFC, KLHL31, CELF3, RAB11FIP3, POLR1H, PSAP, UNC5D, MORN2, OTUD6A, AKIRIN1, CCKAR, MOV10, WDR37, LILRA5, XPO7, FOXJ3, TMEM39B,
PRKACB, NLE1, LYPD5, LTBR, ARID4A, SELE, ATP9A, THUMPD1, ANTXR2, TAPBPL, TCP1, SMPD4, PLEKHG4, UBE2H, L2HGDH, LY6H, PEX2, MYH11, KTI12, GPR152, KDF1, SGK2, RNF167, MELTF, RAB11B,
ZBTB49, CSPG4, ANKRD65, CARM1, RAD51AP1, NR2F1, FLVCR1, RPRM, TMEM9, KCNK10, IRF7, SLC16A13, CRISP2, CRIM1, CDH19, PLEKHA1, MYF6, KDM4B, BTG4, WFIKKN2, ZNF14, BTC, SLC35G6, CSMD3, FGF9,
PPP1R3G, DHRS11, PROX2, SUGT1, PNMA8B, CD2AP, TRMT6, FNDC3B, SLC16A14, PRKCZ, LAPTM5, INO80, TDRD3, GPS2, C6orf118, GGN, SLCO2B1, ARL13B, EPX, ERLIN1, CCNB2, LCN2, N4BP1, ARSI, BCL9L,
STAT5B, AVEN, MEAF6, MC4R, PENK, SSH3, POLR3D, SESN3, EXOSC2, EARS2, MCOLN2, C9orf85, TPMT, NUP88, GRIK1, ERH, MBL2, PLXNC1, NME3, CSTF2, GMDS, DNAH10, ANKRD40, NANP, LRRC69,
GPC6, AP2S1, BPIFB3, CSNK2A2, TRIM44, KRT24, METAP2, GJA5, CDA, ANAPC13, PGBDF, TJP1, FBXO43, TRAM1L1, OR2T1, OAS2, SNRNP27, RPS15, CHCT1, TMEM45A, SLC30A8, ACVR2A, PLK4, AKAP3, TMEM179,
C3orf52, GPN2, OAZ3, TRAM2, RAD54L, SUN3, VWC2, BEX1, HOOK3, TRAM1, MIOS, B3GALNT1, SLFNL1, PRRC2B, CEP63, GBP2, PES1, PSMD10, PAFAH1B2, PQBP1, ARHGEF16, LYPD1, C3orf38, ALKBH2, IRX1,
NUAK1, KCNE4, MYH4, DBN1, SUN5, PARD3B, SLC23A1, SLC44A4, MAP3K6, IFT27, TRA2A, SLC30A1, FLOT1, CHMP4C, ZCCHC18, SYTL1, ZBTB12, KRT27, KRT13, KAZN, CLTRN, EGFR, TACR1, ARL4A, CCNB1,
PPP1R7, GPR85, ALDH6A1, NKAPD1, ESYT3, PDS5B, AUP1, GNAT2, EYA2, ZNF148, YLPM1, IMPG2, SHC2, LCMT1, HDGF, MCM4, TMEM35A, BNC1, F2RL1, SHLD2, DET1, PRSS46P, IL18R1, ZKSCAN1, GCLC,
SIX1, ALX1, ERLEC1, SFXN2, TXLNA, TCAF1, MACIR, ARHGAP1, ROMO1, CNTN5, ADAM7, C19orf81, SLC25A23, AHR, GSDMA, GCH1, APOA4, DEFB116, CD300LB, TCL1A, HNRNPD, CNFN, RHOH, VPS28, KAT7,
TFE3, PLAG1, LMTK3, KLHL36, RFC2, GDF1, ZNF354A, GIN1, ABHD5, SSR3, EIF2AK4, YIPF4, KCNV2, WDR27, OSGIN1, HES5, ATAT1, RLN3, CD3E, SACK1F, TMLHE, EFNA3, ZNF354C, TMEM219, ENGASE,
DSC3, RCL1, HNRNPH1, NSUN2, SGO1, BNIP2, FBXO8, RPS19, NEDD8, DBX2, MICAL2, MCFD2, GBP3, RNPC3, SCP2, SLC44A3, ZFR, GJA3, DMBT1, COX11, TRHR, MANEA, FCSK, AP2M1, STOML3,
BUB1, PRDX6, COMMD10, POGLUT2, FIGN, MAP3K13, SMARCD3, TFR2, EIF2B2, PDCD4, NRXN1, GRHL1, DKK1, CYTIP, ISX, ASTN1, HTR2C, CDH2, NECAB2, EMCN, SLC22A1, GTF2F1, ICOS, HMG20B, DUT,
PHF13, ZNF287, UCP2, NUTF2, NUDC, MBTD1, C19orf44, MGST2, ARL5B, PAK3, YWHAG, RUNX3, NUP35, TUBB3, B9D2, AFG1L, CCDC63, TM4SF4, TRAPPC6B, RRP36, SLAMF9, GRIA1, MYBPC3, MAPK8IP2, SI,
RTL3, KDELR1, RAX, ZNF770, PRNP, LPXN, PIGN, CCL11, ANKRD13C, HES2, RHBDF2, TRIB3, NCALD, TMEM220, WFS1, SYPL2, CHIT1, HTR2A, MAB21L1, EIF2B1, TLCD3A, WDR47, TRDN, CMBL, PAX1,
CTRB2, HUWE1, TMEM116, CAPN13, SLC41A3, DSE, LOC728763, DLG4, MEA1, MDFI, CLDN6, CPNE6, SIM1, SCLY, LRRC45, RARS2, CABIN1, TSGA10IP, IL38, NUDT15, C19orf67, BAZ1B, COQ8B, TLX1, KDM8,
HMG20A, CCRL2, LGALS4, KANSL1L, ILF2, ZC3H11D, HACD2, GTF2H1, CDK5RAP1, UCN3, FASTKD3, TMEM186, ARMC7, RASAL1, CDH13, PIP5K1B, PRKG1, COA5, CFAP53, TMEM215, RCC1, KLHL5, EXO5, C6orf15, RHOBTB1,
ZNRF2, RBM46, AKAP11, CLDN14, PHLDA2, RNF2, STC2, PCDHGA7, CCDC59, WDR6, DUSP13B, ABT1, MSANTD1, COL25A1, CLDN8, CHD3, SCG2, MTRF1L, PISD, TRIM68, SLC51A, CLDN10, CAPN9, OPLAH, ADCK2,
SPATA32, TEX30, PFKP, NUCB2, REEP6, BMP15, USP36, OTOG, SCNN1B, UBIAD1, MEST, DUSP26, GINS4, MTCH1, PEX3, SH3BP5L, PTPMT1, PCSK4, SPON2, DNER, CIRBP, NOP16, KANSL1, TEX13A, MYCL,
SNX18, GDF6, GP1BB, GORASP1, INO80C, ANKRD1, MRM2, WBP4, GAPVD1, SLC5A2, MFAP2, APOF, CABP5, PPY, SLC35F5, SSBP4, CYB5B, EIPR1, MTERF1, GPR15, MED11, ZCCHC9, PUM1, DLX4, GDF7,
ITIH4, PUS10, ADD2, SERPINA1, PPP1R18, MSL1, EFCAB7, FRRS1, RBM19, TIA1, HTR3A, AIPL1, MYT1L, PPM1M, EXD1, TBC1D10A, ZC3H10, POMK, OR9Q1, MS4A13, ABCA8, SLC22A13, GABPB1, SGSM1, SEC61A2,
NR1H4, PATJ, CCDC177, VPS54, PADI6, SPTBN4, SLC25A22, ARRDC1, GDPD2, GRAMD1A, GMEB1

Low expression (744):
BEST1, SP1, MTHFD1, NDUFB5, LYPLA1, ZFP30, PKN3, CDKL1, SLC20A1, LSG1, KCP, ZNHIT2, OR2B11, MRPL47, WNT6, AMN, LETM2, BACH2, TTC36, CXCL3, RIGI, DCDC1, MARCHF11, LOC728637, TSPAN11,
SLC16A12, MED18, PSMB2, ANO10, OCIAD1, NDUFC1, DDIT3, DHX35, SLC15A3, ZSWIM5, SGO2, GRM6, KNSTRN, ASTE1, STXBP3, EGFL8, CLEC16A, LLGL1, TVP23A, MRPL34, FGD3, FAM184A, PAQR8, PARPBP, REPS2,
SPTSSB, CPM, TIPARP, EDN1, SNRNP35, HDHD3, PHB1, GPR180, LOC101929469, MVB12A, PRKRA, GASK1B, MIA3, ZNF266, VAMP5, SKIC3, UFSP2, PLAA, CARMIL1, MSH6, CFAP74, SLC35D2, GPBP1L1, NUDT19, STK31,
GXYLT1, SLFN12L, ABCB8, TP53BP2, INTS12, AK4, COX4I2, ACSS2, ZYX, MAP4K4, ATRX, ZNF354B, PSEN2, FFAR3, NUP133, CRKL, PPTC7, IGF1R, EHMT1, TMEM126B, MYB, ZBED3, FGF18, ZUP1, IARS2,
DOK1, ASCC1, PTER, EIF5A2, BLTP3A, SLC38A5, PNLIPRP1, TBCD, RUVBL2, CADPS, NDUFA1, KIF26A, FAM185A, NDUFAF5, UBE3C, EIF1B, MROH1, STX8, MAP3K8, HECW2, DHDDS, RALB, SH2D1A, SLC22A3, FRYL,
KNOP1, APCS, C1orf159, MBD2, SEC24A, COX4I1, STOX1, SKAP1, AZIN2, LRIF1, IHO1, CTRC, NFE2L3, BCAR1, SCGN, ADORA2A, STK38L, BMP5, GFUS, ABCA6, NXPE3, BLOC1S5, SNPH, RHOA, MYO1D,
TCIRG1, PAQR5, DYTN, LCT, ZBTB40, NUP54, LARP4, TLR5, RPS17, CHST4, FAM221B, TMEM266, ZNF804B, WFIKKN1, DAND5, BDP1, FSIP2, TVP23B, PBXIP1, PRORP, ING3, CORO6, CCL3L3, SCGB1A1, C8orf76,
FBXO24, ANXA6, FBXW5, SPRY4, BICD1, SYTL2, SRD5A3, DSCC1, CNN3, PREX2, ITFG2, SEPTIN7, PSMD13, TSGA10, KAT5, EOGT, SLC24A2, TNFRSF10A, CRYGS, MVB12B, OGFOD2, IDUA, TSEN15, PHF24, DSTN,
GATAD2A, SDCBP, STIP1, BPHL, LAMA3, FAM228B, AQP9, BAZ2A, PHLPP1, UTP3, RWDD4, TUBD1, EML3, PCID2, WDTC1, PEX13, LUZP2, LSM1, FES, IAH1, CCDC97, ASPNAT, FNIP2, ZDHHC9, CYTH1,
MIPOL1, RAD50, GINS3, RNF103, DIPK1B, RTN4IP1, ZNF648, TMPRSS5, RINL, WNT8B, USP18, CEP295, RHPN1, TBX3, KLHL9, IL11RA, ATP6V1H, RABGAP1, CNTNAP1, ETFDH, STARD9, CLUH, CPLX1, BACE1, ZFHX4,
SLC2A2, MCCC1, SYPL1, TONSL, POM121L2, SEMA7A, DPT, LAMTOR2, MYPOP, ABCB9, PMM1, CERK, BRD10, ROS1, DAXX, PFN1, STARD5, CCT6B, BACC1, FAM193A, ENTREP1, FAM78B, CDC42BPB, NR2E3, ADPRM,
CPVL, FAM117A, FAM174C, PIEZO1, MIGA1, SCAPER, GTF2B, DNMT3A, WWP1, ST6GALNAC1, LDLRAD4, UGCG, AMIGO1, URGCP, PHF7, ZNF395, CLVS1, ATAD5, TEDDM1, BRD7, IL15RA, ASB5, NRBP1, HVCN1, SUCLG1,
JRKL, PAK1IP1, MAPKAPK3, PIKFYVE, DDX54, SPTLC3, AUH, COX7B, ARL14EP, C9orf72, SLC25A39, ETFB, MXD1, PDCD2L, SLC39A14, VMP1, TCP11L1, PDCL3, FRY, XRRA1, WNK1, CKAP5, ACVR1, AARD, DNAJC11,
PMM2, DRC4, GPM6A, INPP5J, CCDC18, UROD, PSMA5, SP2, HAUS2, CCNDBP1, DAP3, TRIM36, TMEM184C, EPN3, FTO, FRMPD4, DEXI, H1-6, FAM47A, LTC4S, CECR2, SMARCD2, RIN3, ZFTRAF1, BCLAF3,
TLK1, TYMP, GBF1, CENPC, EIF4A2, BRSK2, SLC25A17, ODR4, GYS1, CFAP97, ACBD4, COL27A1, EHD3, F9, KRT6B, SEPTIN2, APBB2, PIERCE1, ZNF182, LDAH, NFKBIB, NAP1L3, TSGA13, GPX4, DNHD1,
FN3K, FARP1, GLRX3, VSTM4, SUN2, ARID5A, ZNF787, PMEL, ZNF519, FMO3, GREM1, DESI1, PDE8A, NR1I2, CC2D1B, IMPA1, CORO1B, ASB14, FBXO46, KBTBD2, NUP155, CXCR3, DPYSL2, C2orf81, HR,
TMEM74, DAO, CLDN18, STRA6, MAGEB5, ATP6V1G2, TEX44, FAM234A, CD3G, ETS1, PDCD6, CLDN17, ZNF560, COL15A1, MOSPD2, PNN, TP53I13, GGA3, NEU1, NME2, BPNT1, KLC4, DTL, ZNF687, C22orf23,
FGF6, ETFA, ESPL1, TAF11, TMEM252, PMS2, MRPL16, PEAR1, B3GNT7, HDX, LOC152586, KCNJ11, BLOC1S6, ZNF383, EXOC6B, XK, ACBD5, ST8SIA1, CDHR3, N4BP3, PRSS35, SLC36A1, CASTOR2, FUT4, HEXIM2,
BLTP3B, COLGALT2, FASTKD2, ERC1, ZBTB4, CHCHD1, KRT84, ANKRD34B, TUBGCP6, AKR1B1, GALNT9, TDRD1, METTL1, GAB1, NFASC, KRT222, NAALADL1, SBK3, ZFYVE9, PDP2, ADIPOR2, ODAM, CFAP300, PYGO1, LRRC10B,
BICD2, HIBCH, THNSL2, MORC4, ALDH7A1, VANGL1, SLC61A1, OXA1L, PDE12, GP1BA, PREB, QRICH2, TIRAP, FBXO33, HIPK1, SNN, LNPEP, PRR18, DNAJC25, TIMM13, FBXO27, MFSD12, EMB, SOX13, IL10RA,
MAP3K4, PSME3IP1, ECH1, GNB3, COL8A1, MRPS11, TMEM45B, MED19, ATG3, AGO1, SCAND1, TLCD3B, PABPC4L, IFTAP, TMPRSS11F, FAM53C, OSGIN2, GSS, SLC2A8, TOM1L2, GPR183, MEN1, SNTB2, ADRA2C, ZNF420,
SPX, NIPSNAP1, RGS19, RORA, C1QL4, BIN3, MCM8, DCAF8, STX6, GPR158, YIPF1, COPS5, ANTKMT, TMEM71, POLR1C, BICC1, LATS2, FRMD4B, GPR62, MYSM1, SNX6, ASB13, VWA5B1, CRACR2B, KBTBD3,
PDIA6, JCAD, PPIG, ARHGAP21, MDGA2, TREX2, COPS3, CHFR, ABHD14A, CCDC28B, DDX55, PHKG2, SMAD1, LIG4, ZFP1, MTUS2, FTH1, TTBK2, NUS1, EZR, YTHDC2, SERINC4, SNAPIN, ABCA4, SYNPO2L,
CD207, STRBP, PSPN, UBE2D3, VEPH1, UBR1, NAP1L4, FBXL17, SMOX, C16orf86, MCM2, WDCP, QPRT, MCOLN1, SPEF1, RIPK2, PRP4K, TP63, MUL1, GPAT4, TPX2, METTL5, SF3B2, MTOR, CLSTN2,
MAP3K11, TIFA, PCGF2, DDO, COX6A1, FLT4, ERVFRD-1, ARHGEF10, TMEM33, COPS6, AHCYL1, BATF2, SMC2, ST6GALNAC4, CKB, KYAT3, CNST, BBS1, CDC25B, PCGF3, RMND5A, PLCL1, TAL2, MTRFR, IDH3G,
PROM2, CDAN1, GATA3, AP5B1, PTCHD1, ADAMTS12, RALGAPA2, CREB1, CCDC90B, SCN4B, IVD, RALGAPA1, ZFP36L2, PM20D1, PHYKPL, KIF13B, DUS4L, FAIM2, HOXA5, GARIN5A, TNFSF14, SLC6A2, DGKA, MYRFL, TTC9C,
COX5A, CYBC1, PPP1R10, SELENBP1, DGUOK, AOPEP, CABP7, EPGN, LAYN, EXOG, CDK5RAP2, TUBE1, PJVK, TMTC1, FSTL3, HCAR2, SLC16A1, BCAS3, SDHD, KLHL7, PHF8, BSN, ZNF707, PPP2R2D, HAGH,
TUFM, NPLOC4, PWWP2B, AGO3, GINS1, POLR1F, OSTN, STK24, ATP11A, GSR, RPS20, LPAR6, SPTAN1, RPS6KA1, CIT, ZNF672, NFAT5, SLC5A12, DDX27, ITGB3, MMP7, COXFA4, MPC2, TRIM72, NOXRED1,
ADPRH, EID1, EIF4E2, SLC71A1, AREG, HCN4, B3GAT3, STK36, ACYP1, UBQLN3, MRPS10, DRG1, PKD1L2, CANX, ITGB1BP1, YBX3, LYPD4, ACTL7A, TYW1, TADA2B, DEPDC5, CCDC54, SNX19, EHD4, DDX1,
CLCN2, SYCE1, FANCM, ADRA1D, CST8, TIMM10, ZBTB42, AFG2A, TAS2R10, UBASH3A, MRFAP1, COG7, FAF2, GDAP1L1, SERAC1, POLD4, NUP98, ST6GAL2, SLC25A40
